amino-acid betaine transmembrane transporter activity
Caenorhabditis elegans, Gene Ontology annotations

Enables the transfer of betaine from one side of a membrane to the other. Betaine is the N-trimethyl derivative of an amino acid.

Identifier: GO:0015199
Synonyms: betaine transmembrane transporter activity
Parent terms: is a quaternary ammonium group transmembrane transporter activity; is a modified amino acid transmembrane transporter activity
Aspect: molecular function
Evidence codes: IDA direct assay

Genes annotated directly (1):
- snf-3 (Sodium- and chloride-dependent betaine transporter): enables, IDA PMID:24212673
